# GOBP_DICARBOXYLIC_ACID_CATABOLIC_PROCESS

Organism: Homo sapiens
Source: MSigDB 2026.2.Hs, GO biological process

dicarboxylic acid catabolic process

Members (23):
ACOT4, QPRT, ASS1, GLUL, ALDH1L1, PYCR1, DDO, ADSS2, GAD1, RIMKLA, ACSF3, GLUD1, ALDH18A1, ACOT8, GOT2, OAT, GLUD2, PYCR2, GOT1, AASDHPPT, RIMKLB, MTHFS, ALDH1L2

Exact source: GO:0043649
